microRNA set: visual learning (GO:0008542)
Species: Homo sapiens
Database: miEAA, GO Annotations indirect mature

microRNAs (127):
hsa-miR-6791-5p hsa-miR-6731-5p hsa-miR-302b-5p hsa-miR-520c-3p hsa-miR-545-5p hsa-miR-197-5p hsa-miR-424-3p hsa-miR-19b-3p hsa-miR-1276 hsa-let-7a-2-3p hsa-miR-497-3p hsa-miR-3192-5p hsa-miR-107 hsa-miR-3606-5p hsa-miR-27a-3p hsa-miR-3662 hsa-miR-6502-3p hsa-miR-4311 hsa-miR-20a-3p hsa-miR-664b-3p hsa-miR-297 hsa-miR-4292 hsa-miR-4698 hsa-miR-6780a-3p hsa-miR-370-3p
hsa-miR-193a-3p hsa-miR-6873-5p hsa-miR-5584-5p hsa-miR-583 hsa-miR-27b-3p hsa-miR-3688-3p hsa-let-7a-5p hsa-miR-548f-3p hsa-miR-3938 hsa-miR-484 hsa-miR-15a-5p hsa-miR-128-3p hsa-miR-124-3p hsa-miR-3924 hsa-miR-1260b hsa-miR-6504-3p hsa-miR-6775-3p hsa-miR-5093 hsa-miR-5582-3p hsa-miR-335-5p hsa-miR-16-5p hsa-miR-4709-3p hsa-miR-1291 hsa-miR-9-5p hsa-miR-3120-3p
hsa-miR-6073 hsa-miR-497-5p hsa-miR-95-5p hsa-miR-5011-5p hsa-miR-8085 hsa-miR-3908 hsa-miR-4786-5p hsa-let-7d-5p hsa-miR-1237-3p hsa-miR-196a-5p hsa-miR-130a-3p hsa-miR-374a-5p hsa-miR-26b-5p hsa-miR-532-3p hsa-miR-522-3p hsa-miR-6864-3p hsa-miR-1248 hsa-miR-548ar-3p hsa-miR-3620-3p hsa-miR-17-5p hsa-miR-144-3p hsa-miR-4446-5p hsa-miR-548e-3p hsa-miR-7111-3p hsa-miR-5696
hsa-miR-504-5p hsa-miR-106a-5p hsa-miR-3121-3p hsa-miR-514b-5p hsa-miR-5692a hsa-miR-6868-3p hsa-miR-19a-3p hsa-miR-944 hsa-miR-10b-5p hsa-miR-548ad-3p hsa-miR-500a-5p hsa-miR-6788-5p hsa-miR-3132 hsa-miR-30c-1-3p hsa-miR-106b-5p hsa-let-7e-5p hsa-miR-4495 hsa-miR-190a-3p hsa-miR-579-3p hsa-miR-195-5p hsa-miR-1238-3p hsa-miR-514a-5p hsa-miR-6838-5p hsa-miR-302d-5p hsa-miR-424-5p
hsa-miR-328-3p hsa-miR-567 hsa-miR-3163 hsa-let-7g-3p hsa-miR-15b-5p hsa-miR-6826-3p hsa-miR-551b-5p hsa-miR-455-3p hsa-miR-670-3p hsa-miR-224-3p hsa-miR-4484 hsa-miR-382-5p hsa-miR-193b-3p hsa-miR-20a-5p hsa-miR-423-3p hsa-miR-548a-3p hsa-miR-30c-2-3p hsa-miR-490-5p hsa-miR-6878-5p hsa-miR-6881-3p hsa-miR-548az-3p hsa-miR-101-3p hsa-miR-222-3p hsa-miR-3672 hsa-miR-3646
hsa-miR-1229-5p hsa-miR-298
